UBR2
Homo sapiens, miEAA, NPInter mature

microRNAs (23):
hsa-miR-105-3p hsa-miR-1261 hsa-miR-135a-5p hsa-miR-140-3p hsa-miR-1911-3p hsa-miR-216b-5p hsa-miR-26b-3p hsa-miR-3134 hsa-miR-3135a hsa-miR-3137 hsa-miR-335-3p hsa-miR-425-3p hsa-miR-4327 hsa-miR-452-3p hsa-miR-487a-3p hsa-miR-508-3p hsa-miR-512-3p hsa-miR-513b-5p hsa-miR-578 hsa-miR-591 hsa-miR-640 hsa-miR-650 hsa-miR-93-3p
